Compound: BAY-439
Species: Homo sapiens
Database: Probes & Drugs

Targets (7):
- SLC6A2 (solute carrier family 6 member 2): biochemical pActivity 5.38
- PGR (progesterone receptor): biochemical pActivity 5.92
- SLC6A3 (solute carrier family 6 member 3): biochemical pActivity 5.45
- ADRA2C (adrenoceptor alpha 2C): biochemical pActivity 5.51
- PLA2G5 (phospholipase A2 group V): binding agent, inhibitor; biochemical pActivity 7.41; cellular pActivity 7.21
- PLA2G10 (phospholipase A2 group X): biochemical pActivity 5.55
- PLA2G2A (phospholipase A2 group IIA): biochemical pActivity 6.1
